Disease: scapuloperoneal spinal muscular atrophy
Species: Rattus norvegicus
Database: Rat Genome Database disease ontology annotations
Description: A motor neuron disease characterized by progressive scapuloperoneal atrophy and weakness, laryngeal palsy, congenital absence of muscles and in some cases developmental abnormalities of the bones that has material basis in heterozygous mutation in the TRPV4 gene on chromosome 12q24.11.
Identifier: DOID:0111552
Synonyms: neurogenic scapuloperoneal amyotrophy, New England type; scapuloperoneal form of spinal muscular atrophy; scapuloperoneal neuronopathy; spinal muscular atrophy, scapuloperoneal form; SPSMA
Parent terms: is a autosomal dominant disease; is a spinal muscular atrophy
Evidence codes: ISO sequence orthology

Genes annotated directly (1):
- Trpv4 (transient receptor potential cation channel, subfamily V, member 4): ISO from OMIM; ISO from ClinVar PMID:15668982
